regulation of protein glycosylation (GO:0060049)
Homo sapiens, miEAA, GO Annotations indirect mature

microRNAs (123):
hsa-let-7a-5p, hsa-let-7b-5p, hsa-let-7c-5p, hsa-let-7d-5p, hsa-let-7e-5p, hsa-let-7f-5p, hsa-let-7g-5p, hsa-let-7i-5p, hsa-miR-106a-3p, hsa-miR-106a-5p, hsa-miR-106b-5p, hsa-miR-122-5p, hsa-miR-1244, hsa-miR-1247-3p, hsa-miR-1271-5p, hsa-miR-1295b-3p, hsa-miR-1297, hsa-miR-130a-3p, hsa-miR-130b-3p, hsa-miR-140-3p, hsa-miR-17-5p, hsa-miR-182-5p, hsa-miR-1914-5p, hsa-miR-196a-5p, hsa-miR-196b-5p,
hsa-miR-1976, hsa-miR-199a-3p, hsa-miR-199b-3p, hsa-miR-19b-3p, hsa-miR-20a-5p, hsa-miR-20b-5p, hsa-miR-2115-5p, hsa-miR-215-3p, hsa-miR-218-1-3p, hsa-miR-222-5p, hsa-miR-26a-5p, hsa-miR-26b-5p, hsa-miR-27a-3p, hsa-miR-27a-5p, hsa-miR-27b-3p, hsa-miR-301a-3p, hsa-miR-301b-3p, hsa-miR-30d-5p, hsa-miR-3120-5p, hsa-miR-3129-5p, hsa-miR-3186-5p, hsa-miR-3199, hsa-miR-320a-3p, hsa-miR-320b, hsa-miR-320c,
hsa-miR-320d, hsa-miR-320e, hsa-miR-329-5p, hsa-miR-3613-3p, hsa-miR-3616-5p, hsa-miR-3648, hsa-miR-365a-5p, hsa-miR-365b-5p, hsa-miR-3666, hsa-miR-3929, hsa-miR-4257, hsa-miR-4279, hsa-miR-4280, hsa-miR-4295, hsa-miR-4429, hsa-miR-4458, hsa-miR-4464, hsa-miR-4465, hsa-miR-4478, hsa-miR-4500, hsa-miR-4512, hsa-miR-454-3p, hsa-miR-4644, hsa-miR-4668-5p, hsa-miR-4700-3p,
hsa-miR-4722-3p, hsa-miR-4722-5p, hsa-miR-4748, hsa-miR-4768-3p, hsa-miR-4795-5p, hsa-miR-485-5p, hsa-miR-498-5p, hsa-miR-5007-5p, hsa-miR-504-3p, hsa-miR-505-3p, hsa-miR-513b-3p, hsa-miR-516a-3p, hsa-miR-516b-3p, hsa-miR-519a-3p, hsa-miR-519b-3p, hsa-miR-519c-3p, hsa-miR-519d-3p, hsa-miR-526b-3p, hsa-miR-541-5p, hsa-miR-548v, hsa-miR-573, hsa-miR-6089, hsa-miR-625-3p, hsa-miR-6513-3p, hsa-miR-660-3p,
hsa-miR-6721-5p, hsa-miR-6727-3p, hsa-miR-6728-3p, hsa-miR-6747-3p, hsa-miR-6753-3p, hsa-miR-6773-3p, hsa-miR-6777-3p, hsa-miR-6791-3p, hsa-miR-6829-3p, hsa-miR-6869-3p, hsa-miR-6872-3p, hsa-miR-6888-3p, hsa-miR-7107-3p, hsa-miR-7112-5p, hsa-miR-7150, hsa-miR-7162-5p, hsa-miR-767-5p, hsa-miR-8052, hsa-miR-8062, hsa-miR-93-5p, hsa-miR-936, hsa-miR-96-5p, hsa-miR-98-5p
